Organism: Homo sapiens
Source: Enrichr library GlyGen Glycosylated Proteins 2022
Set type: proteins carrying a glycan
Resource: https://www.glygen.org/

Genes (41):
- FGFR4 (fibroblast growth factor receptor 4)
- FCGBP (Fc gamma binding protein)
- ITGA5 (integrin subunit alpha 5)
- LAMP2 (lysosome associated membrane protein 2)
- IGFALS (insulin like growth factor binding protein acid labile subunit)
- JCHAIN (joining chain of multimeric IgA and IgM)
- PTPRC (protein tyrosine phosphatase receptor type C)
- LAMC1 (laminin subunit gamma 1)
- APOD (apolipoprotein D)
- CLU (clusterin)
- PCDH9 (protocadherin 9)
- FGL2 (fibrinogen like 2)
- OSMR (oncostatin M receptor)
- LOX (lysyl oxidase)
- SLC3A2 (solute carrier family 3 member 2)
- SCGB2A2 (secretoglobin family 2A member 2)
- PCYOX1 (prenylcysteine oxidase 1)
- ADGRL4 (adhesion G protein-coupled receptor L4)
- MSLN (mesothelin)
- FBN1 (fibrillin 1)
- ANPEP (alanyl aminopeptidase, membrane)
- LPA (lipoprotein(a))
- ADGRF5 (adhesion G protein-coupled receptor F5)
- APMAP (adipocyte plasma membrane associated protein)
- HYOU1 (hypoxia up-regulated 1)
- SERPINC1 (serpin family C member 1)
- TGFBR2 (transforming growth factor beta receptor 2)
- ADGRD1 (adhesion G protein-coupled receptor D1)
- LAMA2 (laminin subunit alpha 2)
- LAMB1 (laminin subunit beta 1)
- SERPIND1 (serpin family D member 1)
- JUP (junction plakoglobin)
- BCHE (butyrylcholinesterase)
- COL6A3 (collagen type VI alpha 3 chain)
- LGALS3BP (galectin 3 binding protein)
- CD44 (CD44 molecule (IN blood group))
- PTPRF (protein tyrosine phosphatase receptor type F)
- LRP1 (LDL receptor related protein 1)
- QSOX1 (quiescin sulfhydryl oxidase 1)
- IFNAR1 (interferon alpha and beta receptor subunit 1)
- SVEP1 (sushi, von Willebrand factor type A, EGF and pentraxin domain containing 1)

Gene set: G13694XX
